Organism: Caenorhabditis elegans
Source: WormEnrichr library Phenotypes WormBase 2018
Set type: genes associated with a phenotype

Genes (34):
dnj-11, mes-1, cyd-1, lin-17, ham-1, pkc-3, arf-5, mab-5, ces-2, mom-2, his-9, ces-1, ipla-1, arf-6, cam-1, rab-5, wrm-1, F43G9.19, cnt-2, apr-1, zen-4, sys-1, mig-5, ama-1, lin-44,
F43G9.14, Y39A1A.25, pop-1, bar-1, lit-1, arf-1, rnt-1, mom-5, dyn-1

Gene set: asymmetric cell division variant WBPhenotype:0001585
